# female gonad morphogenesis (GO:0061040)

Organism: Rattus norvegicus
Source: miEAA, GO Annotations indirect mature

microRNAs (2):
rno-miR-146a-5p, rno-miR-29a-3p
